Organism: Homo sapiens
Source: miEAA, miRTarBase mature

microRNAs (2):
hsa-miR-92a-3p, hsa-miR-99a-5p

microRNA set: E4F1
